Gene set: PMC8335898-12864 2021 7904 MOESM12 ESM.xlsx-up Fts Vs Fs-Unnamed 7
Species: Homo sapiens
Database: Enrichr library Rummagene signatures
Study: PMC8335898
Set type: gene sets mined from supplementary tables of open-access papers
Resource: https://rummagene.com/

Labelled up (165):
CDC42EP4, NFYC, E2F4, HNRNPK, NOL7, NACC1, DEFB1, GATA3, SOX9, ACLY, ACSS1, APOBEC3B, SSBP1, EIF4EBP1, NKTR, DNTTIP2, DDX17, ARHGAP5, GARIN4, MAP3K13, ATXN7L3B, CST11, RNF2, VIPR1, EXO5,
STOX2, BCR, PRKAR2A, TCEAL8, CSTF2T, SNX18, ARL4A, TMEM260, TEX50, GORAB, MIDEAS, RPL27, AR, AOAH, BMP4, BCAR3, GIPC2, MAP3K1, CASC3, HOXB6, CLDND1, CDKL5, GNE, CCNA1, KIAA1328,
DENND2A, SNTB1, MYO1B, UBE2V2, IWS1, GON7, SPTBN1, PIK3R1, CETN2, JADE2, IGSF9, KIF13A, CLIC6, VCF1, NUFIP2, ANKRD12, NFATC3, CDO1, TSEN34, NCALD, VPS35, SYNRG, MPHOSPH8, TSGA10, SMAP1,
PNPLA1, ADPRM, HIF1AN, RPS26, BDP1, APC, KXD1, APOBEC3G, NR1H2, TRIM27, CHUK, BRINP3, SNCAIP, RNASE12, PCSK7, INVS, TNK2, AKAP10, LGALS3, CAB39, ZW10, HOXB9, USP53, DNAI3, ESCO1,
CFAP97, PRKD3, FAM3C, TMEM164, PTN, PRKCE, CARD6, ATXN1, SP2, RAB27A, ARCN1, ADGRB1, PHLDA1, RRAGA, SAMHD1, PQBP1, AAR2, ZNF786, BCL2L1, ZFYVE16, CSTB, UEVLD, TRIR, NPEPPS, IFT46,
SAAL1, SLC7A2, ZC3H7B, PLCB1, ZNF512B, HMGCS1, CPSF3, RABGAP1L, MOSPD1, SGMS1, ERCC5, PTPN3, HECTD4, MAT2B, BCCIP, RPS3A, SHROOM3, APOBEC3H, AKAP17A, ITPRIP, ATAD2B, AKIP1, GNA11, PDE4A, RPS26P11,
ARFGEF1, MAGED1, PRPH2, VTI1B, PIGS, SUCO, HOXB8, TCF3, AGL, AKAP17BP, PRRC2C, APOBEC3D, APOBEC3F, BICD1, ITGA5
